Organism: Homo sapiens
Source: miEAA, GO Annotations indirect mature

microRNAs (24):
hsa-miR-6830-3p, hsa-miR-539-5p, hsa-miR-4522, hsa-miR-3662, hsa-miR-370-3p, hsa-miR-128-3p, hsa-miR-7152-5p, hsa-miR-548ah-5p, hsa-miR-5692a, hsa-miR-548n, hsa-miR-513b-3p, hsa-miR-548az-5p, hsa-miR-3978, hsa-miR-148b-3p, hsa-miR-3074-5p, hsa-miR-6844, hsa-miR-3609, hsa-miR-511-5p, hsa-miR-4712-3p, hsa-miR-1244, hsa-miR-890, hsa-miR-6893-3p, hsa-miR-31-3p, hsa-miR-548t-5p

microRNA set: nucleoside phosphate biosynthetic process (GO:1901293)
